Phenotype: Unbalanced atrioventricular canal defect
Species: Homo sapiens
Database: Human Phenotype Ontology gene annotations
Description: Anatomic features of unbalanced atrioventricular septal defect (AVSD) include varying amounts of ventricular hypoplasia, as well as malalignment of the atrioventricular junction. In complete AVSD, the common AV valve can be situated either equally over the right and left ventricles (balanced) or unequally over the ventricles (unbalanced).
Identifier: HP:0011579
Synonyms: AVC defect unbalanced; AVC unbalanced; Unbalanced atrioventricular septal defect; Unbalanced AVC; Unbalanced AVC defect; Unbalanced AVSD
Parent terms: is a Atrioventricular canal defect

Genes with this phenotype in their diseases (6):
- PLXND1 (plexin D1): congenital heart defects, multiple types, 9 (OMIM:620294, 1/6)
- PKD1L1 (polycystin 1 like 1, transient receptor potential channel interacting): heterotaxy, visceral, 8, autosomal (OMIM:617205, 2/3)
- CFAP53 (cilia and flagella associated protein 53): heterotaxy, visceral, 6, autosomal (OMIM:614779, 1/2)
- SMAD2 (SMAD family member 2): congenital heart defects, multiple types, 8, with or without heterotaxy (OMIM:619657, 3/5)
- IFT56 (intraflagellar transport 56): biliary, renal, neurologic, and skeletal syndrome (OMIM:619534, 1/6)
- DNAH9 (dynein axonemal heavy chain 9): ciliary dyskinesia, primary, 40 (OMIM:618300, 1/4)
